microRNA set: midbrain development (GO:0030901)
Species: Rattus norvegicus
Database: miEAA, GO Annotations indirect mature

microRNAs (2):
rno-miR-214-3p rno-miR-200a-3p
